# Highly expressed in Fibroblast ventricular cardiac

Organism: Rattus norvegicus
Source: miEAA, Cellular miRNAome Highly expressed mature

microRNAs (10):
rno-miR-30a-5p, rno-miR-27a-3p, rno-miR-143-3p, rno-let-7c-5p, rno-miR-127-3p, rno-miR-100-5p, rno-miR-181a-5p, rno-miR-21-5p, rno-miR-22-3p, rno-miR-99b-5p
